# U6 snRNA binding

Organism: Bos taurus
Source: Gene Ontology annotations
Aspect: molecular function
Evidence codes: IBA biological aspect of ancestor; IEA electronic annotation; ISS sequence or structural similarity

Binding to a U6 small nuclear RNA (U6 snRNA).

Genes annotated directly (5):
- LSM4 (LSM4 homolog, U6 small nuclear RNA and mRNA degradation associated): enables, IBA
- PAAF1 (proteasomal ATPase associated factor 1): enables, IBA
- PRPF4 (pre-mRNA splicing tri-snRNP complex factor PRPF4): enables, IBA
- RBM22 (RNA binding motif protein 22): enables, IBA; IEA; ISS
- TUT1 (terminal uridylyl transferase 1, U6 snRNA-specific): enables, ISS

Genes annotated directly: enables, IEA (11):
- PRPF8 (pre-mRNA processing factor 8)
- DDX39B (DExD-box helicase 39B)
- Bos taurus (cattle) U4 spliceosomal RNA (ENSBTAG00000043625.3)
- Bos taurus (cattle) U4 spliceosomal RNA (ENSBTAG00000044700.3)
- LARP7 (La ribonucleoprotein 7, transcriptional regulator)
- Bos taurus (cattle) U4 spliceosomal RNA (ENSBTAG00000044452.4)
- LOC112448176 (uncharacterized LOC112448176)
- Bos taurus (cattle) U4 spliceosomal RNA (ENSBTAG00000044452.3)
- Bos taurus (cattle) U4 spliceosomal RNA (ENSBTAG00000043625.2)
- LOC112442112 (U4 spliceosomal RNA)
- Bos taurus (cattle) U4 spliceosomal RNA (ENSBTAG00000044700.2)

Complexes and other annotated entities (5):
- U4 spliceosomal RNA (ENSBTAG00000043668.2): enables, IEA
- U4 spliceosomal RNA (ENSBTAG00000043690.2): enables, IEA
- U4 spliceosomal RNA (ENSBTAG00000043707.2): enables, IEA
- U4 spliceosomal RNA (ENSBTAG00000043883.2): enables, IEA
- U4 spliceosomal RNA (ENSBTAG00000044815.2): enables, IEA

Further genes annotated to more specific terms (1):
METTL16

Identifier: GO:0017070
Parent terms: is a snRNA binding
Child terms with annotated genes: U6 snRNA 3'-end binding (1)
